Organism: Homo sapiens
Source: CellMarker 2.0
Tissue: Periodontium
Condition: normal

Marker genes (1):
- CD5 (CD5 molecule): experiment (PMID 35154475)

Cell type: CD5+ dendritic cell, Periodontium
Papers: Single-cell RNA landscape of the osteoimmunology microenvironment in periodontitis. Theranostics 2022 (PMID 35154475)
